Phenotype: Purkinje cell layer corpus cerebelli
Species: Danio rerio
Database: ZFIN single-gene phenotypes, by affected structure or process
Description: Portion of tissue that is part of the corpus cerebelli and contains Purkinje cells.
Identifier: ZFA:0001706
Parent terms: is a anatomical entity; is a portion of tissue; part of corpus cerebelli
Child terms with annotated genes: Purkinje cell (16)
Aspect: zebrafish anatomy

Genes whose perturbation gives this phenotype (5):
- dab1a (DAB adaptor protein 1a): (has fewer parts of type Purkinje cell) dab1a<ic3031/ic3031> (AB) ZDB-PUB-190724-9
- vldlr (very low density lipoprotein receptor): (has fewer parts of type Purkinje cell) vldlr<ic3030/ic3030> (AB) ZDB-PUB-190724-9
- abhd12 (abhydrolase domain containing 12, lysophospholipase): (morphology) WT + MO3-abhd12 ZDB-PUB-161129-6
- reln (reelin): (has fewer parts of type Purkinje cell) reln<ic3032/ic3032> (AB) ZDB-PUB-190724-9; (has fewer parts of type eurydendroid cell) reln<nub23/nub23>; nkhspGFFDMC156AEt; nkuasgfp1aTg (AB) ZDB-PUB-190724-9; (has fewer parts of type Purkinje cell) reln<nub23/nub23> (AB) ZDB-PUB-190724-9
- arl13b (ARF like GTPase 13B): (has fewer parts of type Purkinje cell) arl13b<hi459Tg/hi459Tg> ZDB-PUB-200820-2; (dorso-medial region decreased amount) AB + MO1-arl13b ZDB-PUB-200820-2; (dorso-medial region decreased amount) arl13b<hi459Tg/hi459Tg> ZDB-PUB-200820-2; 3 more

Further genes annotated to more specific terms (13):
- atg4da (autophagy related 4D, cysteine peptidase a)
- atxn7 (ataxin 7)
- gjd2b (gap junction protein delta 2b)
- ift54 (intraflagellar transport 54)
- nop56 (NOP56 ribonucleoprotein homolog)
- npc1 (Niemann-Pick disease, type C1)
- polr3b (polymerase (RNA) III (DNA directed) polypeptide B)
- prmt8b (protein arginine methyltransferase 8b)
- sacs (sacsin molecular chaperone)
- sil1 (SIL1 nucleotide exchange factor)
- snx14 (sorting nexin 14)
- stub1 (STIP1 homology and U-Box containing protein 1)
- vps41 (VPS41 subunit of HOPS complex)
